autosomal recessive nonsyndromic deafness 18A
Mus musculus, Rat Genome Database disease ontology annotations

An autosomal recessive nonsyndromic deafness that is characterized by prelingual onset with severe to profound, stable hearing loss and has material basis in mutation in the USH1C gene on chromosome 11p15.

Identifier: DOID:0110473
Synonyms: autosomal recessive deafness 18A; AUTOSOMAL RECESSIVE NONSYNDROMIC HEARING LOSS 18A; DFNB18A
Parent terms: is a autosomal recessive nonsyndromic deafness; is a Autosomal Recessive Nonsyndromic Deafness 18
Evidence codes: IAGP association of genotype and phenotype; IMP mutant phenotype; ISO sequence orthology

Genes annotated directly (2):
- Ush1c (USH1 protein network component harmonin): IAGP from MouseDO; IMP PMID:14519688; ISO from OMIM; 1 more
- Ush1g (USH1 protein network component sans): ISO from ClinVar PMID:25741868
